Relations of Homo sapiens CILP2 in curated interaction databases, through Pathway Commons

CILP2 interacts with BCAN (BioGRID) [PMID 33961781]; BTNL2 (BioGRID) [PMID 33961781]; CCL3 (BioGRID) [PMID 33961781]; CCL4 (BioGRID) [PMID 33961781]; CCL4L1 (BioGRID) [PMID 33961781]; CCL4L2 (BioGRID) [PMID 33961781]; CFC1 (BioGRID) [PMID 33961781]; CRLF1 (BioGRID) [PMID 33961781]; DDX39A (BioGRID) [PMID 32393512]; DEFA1 (IntAct/BioGRID) [PMID 28514442, 33961781]; DEFA1B (IntAct/BioGRID) [PMID 28514442, 33961781]; DEFA5 (IntAct/BioGRID) [PMID 28514442, 33961781]; EDN3 (BioGRID) [PMID 33961781]; FBLN5 (BioGRID) [PMID 33961781]; FBXO2 (BioGRID) [PMID 33961781]; FBXO6 (BioGRID) [PMID 22268729]; FEM1A (BioGRID) [PMID 33961781]; ISLR (BioGRID) [PMID 33961781]; KLHL22 (BioGRID) [PMID 33961781]; LY86 (BioGRID) [PMID 33961781]; MATN4 (IntAct/BioGRID) [PMID 28514442, 33961781]; MFAP4 (BioGRID) [PMID 33961781]; NCR3 (BioGRID) [PMID 33961781]; NOTCH2 (BioGRID) [PMID 33961781]; OIT3 (BioGRID) [PMID 33961781].
CILP2 interacts with PI15 (BioGRID) [PMID 33961781]; PINK1 (BioGRID) [PMID 31300519]; PRG2 (BioGRID) [PMID 33961781]; RIGI (BioGRID) [PMID 32513696]; SFTPC (BioGRID) [PMID 33961781]; SIRPD (BioGRID) [PMID 33961781]; TMEM106A (BioGRID) [PMID 33961781]; VWCE (IntAct/BioGRID) [PMID 28514442, 33961781].